Compound: HX600
Species: Homo sapiens
Database: Probes & Drugs

Targets (4):
- RARB (retinoic acid receptor beta): biochemical pActivity 6.17
- RXRA (retinoid X receptor alpha): biochemical pActivity 5.72
- RXRB (retinoid X receptor beta): biochemical pActivity 6.19
- RXRG (retinoid X receptor gamma): biochemical pActivity 6.0
